ZNF230 (zinc finger protein 230)
Homo sapiens, ChEA3 tissue library, urinary

Content: genes co-expressed with the factor in samples of this tissue

Co-expressed genes (300):
MTPAP, ZNF382, ZNF829, C17orf75, DUSP28, NOL9, ZNF599, BTN2A3P, STMND1, TYW5, IZUMO1, ZNF283, SPRYD4, RPL7AP65, IDO2, LINC02210, TRIM59, ZBTB8A, AL360294.1, ZNF234, ZBTB25, RP11-444E17.6, METTL2B, XXBAC-BCX105G6.12, AC009967.3,
AC010287.1, ZNF639, ANKLE2, ZNF7, GMEB1, PLCXD1, ATP6V0A2, TSPAN10, RP11-820K3.3, PLA2G2C, AP006285.1, AP006285.2, AGO3, PRR27, RP11-229P13.2, GPN2, RP5-859M6.1, FCAR, RPS6P20, RP11-34P1.1, CA5A, IRGQ, ZNF620, ZNF766, VENTXP4,
DZANK1, AMD1P4, ZNF713, RP11-333E13.4, GCNA, AC005176.2, NT5DC3, FLJ42102, PUS1, TRAPPC2, RPP14, AC110926.4, RP11-648O15.1, PSPN, IL40, AC111200.2, ZNF17, FBXL20, PMCHL1, COG8, NRDE2, TNFRSF9, RPL7L1, IAPP, YIPF4,
GABPB2, MORN3, THAP6, RP11-266I3.1, AC105339.1, RABGGTB, OPA3, VTI1A, FANCD2OS, IZUMO2, FUT2BP, DFFB, MSS51, EXOSC6, TSLIG1, HMGB1P39, BTBD10P2, FAAP24, DAPK2, COX6B2, NPAP1P3, ZNF136, HEATR9, LY6G5C, BTBD18,
ASB18, TRPC5, DNAJC5B, HIF1AN, RP11-1016B18.1, SCO1, RPL30P11, ZNF70, ZNF383, ZNF789, SLC35E3, WDR73, SPATA31C1, PRXL2C, AC068044.1, ESCO1, RP11-347J14.4, ZNF557, NOTO, MTBP, SPATA21, MYL10, GATD1, C9orf85, SLC36A3,
ARHGAP42P4, NBR2, EIF3EP2, STKLD1, ZNF445, NUP210L, OR1AB1P, PSTK, AC074019.2, C2orf80, GTF2H2, FBXO43, TSLIG3C, TCEANC, TM2D1, PNLIPP1, ZNF101, LRIG2, ART3, GFI1B, CFAP300, SNRPD1, PDILT, RP11-606M12.1, HMGB3P21,
ARHGAP42P5, SPACA7, PTBP2, TERB2, EMC3-AS1, TMC1, MILR1, KLK10, BRCA1, CEP76, ITGB1BP2, RPL21P121, CHST12, EPHA10, HSCB, ITGA2B, ORAI2, AP1M1, CYB561A3, MTND2P12, RP11-449H3.1, RBM23, TBXA2R, AC073551.1, DAND5,
RSPH10B2, P2RX5-TAX1BP3, YWHAQP5, KRT8P29, RPS6KB1, ZNF530, KCNJ14, LAT2, RAD51D, BCAS4, HMGB1P8, RPS20P22, PCBD2, CEP19, TAS2R3, ZNF714, ZNF431, ZNF8, ZNF570, CCDC150, RP11-44D5.1, AP5S1, TRIM73, CCDC38, TLCD2,
LA16C-431H6.6, TEFM, RP11-77H9.1, ARPIN, ARL5C, CHRNA5, FAM177A1, POMT2, FERRY3, ZNF419, RP11-286N22.8, SLFNL1, MTND4P30, ZNF716, PBOV1, LY6G5B, RP11-791G16.2, AL353898.1, SLC60A2, GCM1, GNAI3, AKR1D1, GPR12, DNAJC24, RBM28,
TRAPPC5, PSMG4, TAF8, ABCB9, DCAF4L1, GEMIN6, AC092933.4, DNAJC7, COX18, TMEM68, LETM2, ADGRD2, RP13-198D9.4, GTF2IP11, MDM4, IMMP1L, ABHD1, MAGEB10, CABP4, AACS, RP11-597G23.1, TRIM72, FAM131A, PROSER3, NUP42,
FTLP10, SETDB2, CA6, C19orf47, C6orf141, ZNF90P3, SCAND2P, DBF4B, AGBL3, PTGES3L, TAS2R31, NDUFB4P8, RP5-961K14.2, AC016712.1, ATP8A2P2, TVP23C, PANO1, PDCD6IPP2, ZNF483, BPIFB5P, BRDT, ETF1P2, NUP43, KLB, METTL6,
ST3GAL2, TOR1AIP2, ZDHHC24, HAMP, MDS2, ING5, CENPK, AC108925.1, TMEM67, SLC19A4P, HAUS3, RP11-63K6.1, SMAD2, RP11-1348G14.1, AOC2, MARCHF9, RP13-130D24.1, BEND2, GP1BA, PSMD10P2, PCDH11X, GINS4, ZBTB8B, NANOG, PEX26
